Cell type: CGE_284, allen brain
Species: Homo sapiens
Database: Human Reference Atlas ASCT+B tables
Located in: gray matter of forebrain
Organ: allen brain
References: Siletti, Kimberly et al. 2022. "Transcriptomic diversity of cell types across the adult human brain." bioRxiv. https://doi.org/10.1101/2022.10.12.511898; https://doi.org/10.1101/2022.10.12.511898

Gene markers (4):
CCN2, CXCL14, PCDH18, RP1-35C21.2
